# glutamate-cysteine ligase catalytic subunit binding (GO:0035226)

Organism: Homo sapiens
Source: miEAA, GO Annotations indirect mature

microRNAs (18):
- hsa-miR-433-5p
- hsa-miR-373-5p
- hsa-miR-3663-5p
- hsa-miR-372-5p
- hsa-miR-3155b
- hsa-miR-616-5p
- hsa-miR-484
- hsa-miR-371a-5p
- hsa-miR-6131
- hsa-miR-5587-5p
- hsa-miR-4781-3p
- hsa-miR-371b-5p
- hsa-miR-6848-3p
- hsa-miR-3155a
- hsa-miR-6801-5p
- hsa-miR-24-3p
- hsa-miR-15a-5p
- hsa-miR-6843-3p
